# cytolysis (GO:0019835)

Organism: Homo sapiens
Source: miEAA, GO Annotations indirect mature

microRNAs (1):
- hsa-miR-124-3p
